# Renal dysplasia limb defects

Organism: Homo sapiens
Source: Enrichr library Rare Diseases AutoRIF ARCHS4 Predictions
Set type: genes associated with a disease
Resource: https://amp.pharm.mssm.edu/geneshot/

Genes (200):
DAG1, GPC1, THSD4, GANAB, KIF1C, CCND1, KIF13A, LRRC59, ZC3H7B, MYO1C, DOCK1, RAI1, SLC38A2, HDLBP, GBF1, LGALS3BP, PTPN14, KIRREL1, POFUT2, ARHGAP23, INTS1, TMEM184B, COL12A1, BCAR1, KDELR1,
CREB3L1, COL7A1, MOGS, EFEMP2, ATP2A2, CTNND1, CEP170B, ABL1, COL16A1, NDST1, TEAD3, AMOTL1, BCAM, SH3BP4, CHST3, EVC, NOMO2, ADAM9, SERPINH1, PTK7, SACK1H, PTPN23, TRIO, INPPL1, RHBDF1,
KANK2, EPHA2, RAB11FIP5, SCARF2, PIK3R2, ITGA3, SURF4, AGRN, PLXNB2, ANKRD52, LAMB1, STC2, EPS8L2, ERF, DSP, MRC2, MPRIP, SYDE1, SHB, RRBP1, CTNNA1, EXT1, CDC42BPB, PKP3, PTPRF,
JUP, LAMC1, ARHGEF12, YAP1, FLNB, PXDN, POFUT1, TEAD1, ARHGEF17, TNFRSF12A, NIBAN2, CAVIN1, SEC61A1, ITGB5, SCRIB, AKT1S1, CENPB, COL6A1, MXRA8, GIPC1, BCL9L, CNOT12, COL6A3, LOXL2, LAMB2,
ACTN1, GALNT2, NFIC, MAP4, SLC12A4, FGFRL1, DDR2, PLXNA1, KIFC3, MMP14, HEG1, TRNP1, MGAT4B, LTBP3, CALU, P4HB, MYO1B, PCNX3, OSMR, SACK1G, LMO7, SUPT6H, SERINC2, TSPAN9, SMTN,
EPHB4, PIEZO1, GPR107, RAD23B, TANC1, ARHGAP35, TIMP2, FKBP9, FKBP10, ACTN4, SCAF1, CD151, SLC39A14, NFE2L1, ZDHHC5, NID1, TJP2, ATN1, TAOK2, SH3PXD2A, NOMO1, CHPF, CKAP4, NCOR2, SDF4,
CRIM1, EPAS1, VASN, DLG5, DAB2IP, GCN1, LAMA5, COL27A1, PLOD1, TMEM63B, SLC4A2, PLXNB1, ITGB1, ATRN, MYOF, TINAGL1, PLCD3, FNDC3B, SNX33, ITGA2, LRP5, GNA11, PTPRK, NHSL3, LRP1,
PCDHGB5, SHC1, PLOD3, PXDC1, PVR, BCAR3, RP11-958N24.1, EIF4G1, TRAM2, TNRC18, FN1, CDC42EP1, EHD2, PARVA, EXT2, CAPN2, BMP1, SDC1, AJUBA, LZTS2, IRS1, FRMD6, INF2, SLC39A7, GAS6
